Organism: Mus musculus
Source: miEAA, miRPathDB GO Biological process mature

microRNAs (13):
- mmu-miR-135a-5p
- mmu-miR-135b-5p
- mmu-miR-23a-3p
- mmu-miR-23b-3p
- mmu-miR-34c-5p
- mmu-miR-449a-5p
- mmu-miR-449b
- mmu-miR-449c-5p
- mmu-miR-503-5p
- mmu-miR-511-5p
- mmu-miR-532-5p
- mmu-miR-582-5p
- mmu-miR-664-3p

microRNA set: hormone-mediated signaling pathway
